# PMC6111072 F10

Organism: Homo sapiens
Source: Enrichr library PFOCR Pathways 2023
Set type: genes read from a pathway figure of a published paper
Resource: https://pfocr.wikipathways.org/

Genes (9):
- EGF (epidermal growth factor)
- EGFR (epidermal growth factor receptor)
- FGF2 (fibroblast growth factor 2)
- GDNF (glial cell derived neurotrophic factor)
- KDR (kinase insert domain receptor)
- PAK1 (p21 (RAC1) activated kinase 1)
- PDK1 (pyruvate dehydrogenase kinase 1)
- ZFP367
- ZNF367 (zinc finger protein 367)

Study: PMC6111072
